AUACAAG
Mus musculus, miEAA, miRBase Seed family mature

microRNAs (2):
mmu-miR-381-3p, mmu-miR-539-3p
